Organism: Sus scrofa
Source: Gene Ontology annotations
Aspect: biological process
Evidence codes: IEA electronic annotation; ISS sequence or structural similarity

Genes annotated directly (2):
- RACK1 (receptor for activated C kinase 1): involved in, ISS (has input BAX complex); IEA
- TGFB1 (transforming growth factor beta 1): involved in, ISS; IEA

Genes annotated directly: involved in, IEA (27):
- BAX (BCL2 associated X, apoptosis regulator)
- BBC3 (BCL2 binding component 3)
- BCL2L11 (BCL2 like 11)
- BRK1 (BRICK1 subunit of SCAR/WAVE actin nucleating complex)
- CLEC7A (C-type lectin domain containing 7A)
- CLU (clusterin)
- DAB2IP (DAB2 interacting protein)
- FNIP1 (folliculin interacting protein 1)
- FNIP2 (folliculin interacting protein 2)
- GNL3L (G protein nucleolar 3 like)
- HRK (harakiri, BCL2 interacting protein)
- ICE1 (interactor of little elongation complex ELL subunit 1)
- MMP1 (matrix metallopeptidase 1)
- MMP3 (matrix metallopeptidase 3)
- MPP7 (MAGUK p55 scaffold protein 7)
- SH3GLB1 (SH3 domain containing GRB2 like, endophilin B1)
- SLF1 (SMC5-SMC6 complex localization factor 1)
- SLF2 (SMC5-SMC6 complex localization factor 2)
- SPIDR (scaffold protein involved in DNA repair)
- SYK (spleen associated tyrosine kinase)
- TAL1 (TAL bHLH transcription factor 1, erythroid differentiation factor)
- TFRC (transferrin receptor)
- TIRAP (TIR domain containing adaptor protein)
- TNF (tumor necrosis factor)
- TRABD2B (TraB domain containing 2B)
- VCP (valosin containing protein)
- VEGFA (vascular endothelial growth factor A)

Further genes annotated to more specific terms (98):
- ABCA1 (ATP binding cassette subfamily A member 1)
- ABCA3 (ATP binding cassette subfamily A member 3)
- ADCY7 (adenylate cyclase 7)
- AKAP9 (A-kinase anchoring protein 9)
- ALOX15 (arachidonate 15-lipoxygenase)
- AMBRA1 (autophagy and beclin 1 regulator 1)
- ANKRD53 (ankyrin repeat domain 53)
- ARF6 (ADP ribosylation factor 6)
- ATM (ATM serine/threonine kinase)
- ATR (ATR serine/threonine kinase)
- BAG4 (BAG cochaperone 4)
- BAIAP2L1 (BAR/IMD domain containing adaptor protein 2 like 1)
- BAIAP2L2 (BAR/IMD domain containing adaptor protein 2 like 2)
- BRCC3 (BRCA1/BRCA2-containing complex subunit 3)
- BTK (Bruton tyrosine kinase)
- C1H15orf62 (chromosome 1 C15orf62 homolog)
- CARMIL1 (capping protein regulator and myosin 1 linker 1)
- CASR (calcium sensing receptor)
- CCL11 (chemokine (C-C motif) ligand 11)
- CCL26 (C-C motif chemokine ligand 26)
- CDC42EP1 (CDC42 effector protein 1)
- CDC42EP2 (CDC42 effector protein 2)
- CDC42EP3 (CDC42 effector protein 3)
- CDC42EP4 (CDC42 effector protein 4)
- CDC42EP5 (CDC42 effector protein 5)
- CDH17 (cadherin 17)
- CDK5RAP2 (CDK5 regulatory subunit associated protein 2)
- CKAP5 (cytoskeleton associated protein 5)
- CLIP1 (CAP-Gly domain containing linker protein 1)
- CRACD (capping protein inhibiting regulator of actin dynamics)
- CSF2 (colony stimulating factor 2)
- CSF3 (colony stimulating factor 3)
- CTTN (cortactin)
- DCTN1 (dynactin subunit 1)
- DHX33 (DEAH-box helicase 33)
- DRG1 (developmentally regulated GTP binding protein 1)
- EIF4G1 (eukaryotic translation initiation factor 4 gamma 1)
- EVL (Enah/Vasp-like)
- F1S1P4
- FCHSD1 (FCH and double SH3 domains 1)
- FCHSD2 (FCH and double SH3 domains 2)
- FER (FER tyrosine kinase)
- FERMT1 (FERM domain containing kindlin 1)
- FERMT2 (FERM domain containing kindlin 2)
- FES (FES proto-oncogene, tyrosine kinase)
- GBP5 (guanylate binding protein 5)
- GIT1 (GIT ArfGAP 1)
- HDAC6 (histone deacetylase 6)
- HIP1R (huntingtin interacting protein 1 related)
- HSPA1A (heat shock protein family A (Hsp70) member 1A)
- HSPA1B (heat shock protein family A (Hsp70) member 1B)
- IL5 (interleukin 5)
- ISG15 (ISG15 ubiquitin like modifier)
- KCNK6 (potassium two pore domain channel subfamily K member 6)
- LATS1 (large tumor suppressor kinase 1)
- LATS2 (large tumor suppressor kinase 2)
- LMOD1 (leiomodin 1)
- LMOD2 (leiomodin 2)
- MARCHF5 (membrane associated ring-CH-type finger 5)
- MARK4 (microtubule affinity regulating kinase 4)
- MAVS (mitochondrial antiviral signaling protein)
- MECP2 (methyl-CpG binding protein 2)
- MYD88 (MYD88 innate immune signal transduction adaptor)
- NCK1 (NCK adaptor protein 1)
- NCK2 (NCK adaptor protein 2)
- NCKAP1 (NCK associated protein 1)
- NEK7 (NIMA related kinase 7)
- NUMA1 (nuclear mitotic apparatus protein 1)
- OR6A2 (olfactory receptor family 6 subfamily A member 2)
- P2RX7 (purinergic receptor P2X 7)
- PIEZO1 (piezo type mechanosensitive ion channel component 1)
- PPP2CA (protein phosphatase 2 catalytic subunit alpha)
- PRKCE (protein kinase C epsilon)
- PTK2B (protein tyrosine kinase 2 beta)
- PTPN22 (protein tyrosine phosphatase non-receptor type 22)
- RASIP1 (Ras interacting protein 1)
- RHOA (ras homolog family member A)
- SKA1 (spindle and kinetochore associated complex subunit 1)
- SKAP1 (src kinase associated phosphoprotein 1)
- SLAIN1 (SLAIN motif family member 1)
- SLAIN2 (SLAIN motif family member 2)
- SNCA (synuclein alpha)
- SNX9 (sorting nexin 9)
- STUB1 (STIP1 homology and U-box containing protein 1)
- SUB1 (SUB1 regulator of transcription)
- TERF1 (telomeric repeat binding factor 1)
- TLR4 (toll like receptor 4)
- TLR6 (toll like receptor 6)
- TLR9 (toll like receptor 9)
- TPPP (tubulin polymerization promoting protein)
- TPPP2 (tubulin polymerization promoting protein family member 2)
- TPPP3 (tubulin polymerization promoting protein family member 3)
- TRIM65 (tripartite motif containing 65)
- TTBK1 (tau tubulin kinase 1)
- USP50 (ubiquitin specific peptidase 50)
- VASP (vasodilator stimulated phosphoprotein)
- ZDHHC1 (zinc finger DHHC-type containing 1)
- ZDHHC5 (zinc finger DHHC-type palmitoyltransferase 5)

GO term: positive regulation of protein-containing complex assembly
Any process that activates or increases the frequency, rate or extent of protein complex assembly.
Identifier: GO:0031334
Synonyms: up regulation of protein complex assembly; up-regulation of protein complex assembly; upregulation of protein complex assembly
Parent terms: is a regulation of protein-containing complex assembly; is a positive regulation of cellular component biogenesis; is a positive regulation of cellular component organization
Regulates: positively regulates protein-containing complex assembly
Child terms with annotated genes: positive regulation of protein polymerization (52); positive regulation of protein oligomerization (5); positive regulation of integrin activation (6); positive regulation of SNARE complex assembly (1); positive regulation of RNA polymerase II transcription preinitiation complex assembly (2); positive regulation of podosome assembly (4); positive regulation of chaperone-mediated protein complex assembly (1); positive regulation of high-density lipoprotein particle assembly (1); positive regulation of NLRP3 inflammasome complex assembly (24); positive regulation of shelterin complex assembly (1); positive regulation of telomerase catalytic core complex assembly (2); positive regulation of clathrin coat assembly (1); positive regulation of eukaryotic translation initiation factor 4F complex assembly (1)
